pharyngeal cancer cell line
Homo sapiens, Harmonizome dataset TISSUES Text-mining Tissue Protein Expression Evidence Scores

Set type: tissue
Association: protein-tissue associations from automated text-mining of biomedical literature
Measurement: association by text-mining

Genes (309):
TMED7, EGFR, TP53, CASP3, SRSF1, HNRNPH3, ASB1, NGRN, BAX, ZFAND5, GPR160, RALY, RPS27L, SKIL, MMP9, GPR65, PI16, CMC2, BIRC5, CCNB1, AKT1, RPL21, PAIP2, RPL27, CDK4,
RPS27, CDK10, CDC25C, MMP2, EIF4A1, PRKAA2, OSCP1, USP22, CRIP2, MAN2C1, CDH1, ELANE, SEC62, LATS2, ANXA5, INCA1, CDKN1A, TWIST1, USP4, TEX101, CDKN2A, BRD7, PDLIM7, SKP2, IFIT3,
TEP1, FPGS, CCND1, SESN2, TLR3, PLK1, STAT3, CEP104, MMP8, SFN, WWP1, ATM, HRAS, PRKDC, CRIP1, UBE2A, ZBTB7A, RORB, CASP9, HNRNPL, MTOR, TERT, TNFRSF10B, ERP29, BTC,
CTCF, KRT6A, VEGFA, CASP8, TNFSF10, ULBP3, SLC43A2, PIGF, ADAMTS9, PHB1, BMI1, ABCG2, UPRT, LRIG1, PIM3, CDH2, CD44, RND3, PLG, BCL2, MIF, KLRK1, ABCC1, CDKN1C, CEACAM1,
ATG5, SOX2, CCNG1, SUCLG2, MT1A, FLOT2, ULBP2, AATF, LAMC2, JUN, EIF4B, MIR31, CDKN2D, HSF2, IFIT1, SOX11, PTEN, CD81, CA9, ABCB1, MMP19, ULBP1, HIF1A, NANOG, MCAT,
CHEK1, TNFRSF10A, EIF4EBP1, NME1, KHDRBS1, ABCC2, DHH, KIR3DL1, MTAP, DICER1, CXCL8, SATB1, H4C3, H4C8, H4C1, H4C12, H4C2, H4C15, H4C9, H4C4, H4C11, H4C5, H4C6, H4C14, H4C16,
H4C13, ME1, TXNDC9, PLK2, COPS5, KIR2DL3, PTGS2, MCRIP2, CCNA1, MIR210, EMP1, TOP2A, GART, LSS, BCL2L1, FN1, NRAS, MAPK11, DDIT3, PLAUR, TSPO, MICB, KIR2DL1, HSP90AB1, HNRNPK,
HSPB1, DAP, DAND5, CDK2, IFITM1, DNTT, ERBB4, TOP1, AK6, TXNRD1, RAD50, TRPM7, FDFT1, SPAM1, UROD, MARK3, EEF2, RHAG, LGALS1, H2AX, RIPK1, CFB, MTDH, DHFR, MAP1LC3B,
TNPO3, TYMS, FDPS, C1R, DLL4, NTSR1, HDAC6, HMBS, C1S, ZEB2, CAV1, AXL, CTTN, MDM2, MAPK3, MMP3, CAT, BMP6, ITGA6, CTNNB1, XRCC6, ILK, TGFBR1, STAT2, RPS6KB1,
EPCAM, AIFM1, CSH1, CSH2, CXCR2, CD151, RUNX1T1, MAPK8, ZFPM1, CDC42, PCSK9, FGFR2, CPA6, ALDH1A1, TLR2, HSP90AA1, NOD1, CEACAM6, ALLC, F10, FLNA, MIR21, ERCC1, PTAFR, AFP,
HPD, HPSE, CPB1, B3GAT2, ENO1, CD47, ANGPT2, MYB, RIGI, PLAU, AGTR1, SARS1, KIR3DL2, FBXO17, CD79A, TLR5, ASNS, CASP2, RAB8A, IGHV3-9, TLR1, CFH, AREG, COL18A1, MRE11,
FGF10, UGT1A6, CXCL2, EIF4G1, RAD51, VEGFC, NFE2, CD63, UBC, KRT1, RPS27A, NFKBIB, RUNX1, MIR146A, GSTP1, SLC35A2, EIF5A2, MMP14, CD9, TFAP2A, UBB, MCAM, UGT1A7, CETN1, UGT1A10,
UGT1A8, UGT1A5, UGT1A4, ANXA1, TRIM37, CCL5, PLIN2, PLAT, ZHX2
